microRNA set: GO0060307 regulation of ventricular cardiac muscle cell membrane repolarization
Species: Homo sapiens
Database: miEAA, miRWalk GO mature

microRNAs (5):
hsa-miR-122-5p, hsa-miR-877-3p, hsa-miR-335-5p, hsa-miR-210-3p, hsa-miR-296-3p
